Organism: Homo sapiens
Source: Harmonizome dataset HPO Gene-Disease Associations
Set type: phenotype
Association: gene-phenotype associations by mapping disease genes to disease phenotypes
Measurement: association by data aggregation

Genes (10):
KIF7, HOXD13, LMBR1, TWIST1, CREBBP, IHH, GLI3, RAB23, HYLS1, CANT1

Gene list: abnormality of the phalanges of the hallux
Link: http://compbio.charite.de/hpoweb/showterm?id=HP:0010057
